Organism: Homo sapiens
Source: Harmonizome dataset HMDB Metabolites of Enzymes
Set type: metabolite
Association: protein-metabolite associations by manual literature curation
Measurement: association by literature curation

Genes (34):
APOA1, APOA4, APOA5, APOB, APOC3, APOE, CD36, CEL, CES1, CETP, CPT1A, CPT1B, CPT2, DGAT1, DGAT2, LIPA, LIPC, LIPE, LIPF, LIPG, LPL, MGLL, MOGAT1, MOGAT2, MOGAT3,
MTTP, P4HB, PLB1, PNLIP, PNLIPRP1, PNLIPRP2, PNPLA3, PNPLA4, SLC27A1

Gene list: TG(22:2(13Z,16Z)/16:0/22:2(13Z,16Z))
Link: http://www.hmdb.ca/metabolites/HMDB54361
